microRNA set: REXO2
Species: Homo sapiens
Database: miEAA, NPInter mature

microRNAs (2):
- hsa-miR-1229-3p
- hsa-miR-19b-1-5p
